Organism: Homo sapiens
Source: Probes & Drugs

Targets (14):
- ABHD5 (abhydrolase domain containing 5, lysophosphatidic acid acyltransferase): biochemical pActivity 5.83
- ALDH1A1 (aldehyde dehydrogenase 1 family member A1): biochemical pActivity 4.5
- CYP1A2 (cytochrome P450 family 1 subfamily A member 2): biochemical pActivity 5.43
- CYP2C9 (cytochrome P450 family 2 subfamily C member 9): biochemical pActivity 4.17
- CYP2D6 (cytochrome P450 family 2 subfamily D member 6 (gene/pseudogene)): biochemical pActivity 4.16
- F3 (coagulation factor III, tissue factor): cellular pActivity 10.28
- LMNA (lamin A/C): biochemical pActivity 4.75
- MAPT (microtubule associated protein tau): biochemical pActivity 5.1
- PLIN1 (perilipin 1): biochemical pActivity 5.82
- PLIN5 (perilipin 5): biochemical pActivity 5.83
- RECQL (RecQ like helicase): biochemical pActivity 4.85
- RORC (RAR related orphan receptor C): biochemical pActivity 4.58
- SKN-1: biochemical pActivity 4.86
- TGR: biochemical pActivity 4.6

Compound: Trans,trans-dibenzalacetone
